# voltage-gated potassium channel activity involved in SA node cell action potential depolarization

Organism: Bos taurus
Source: Gene Ontology annotations
Aspect: molecular function
Evidence codes: IEA electronic annotation

Enables the transmembrane transfer of a potassium ion by a voltage-gated channel through the plasma membrane of an SA node cardiac muscle cell contributing to the depolarization phase of an action potential. A voltage-gated channel is a channel whose open state is dependent on the voltage across the membrane in which it is embedded.

Genes annotated directly (1):
- HCN4 (hyperpolarization activated cyclic nucleotide gated potassium channel 4): enables, IEA

Identifier: GO:0086041
Synonyms: voltage-gated potassium channel activity involved in SAN cell action potential depolarization; voltage-gated potassium channel activity involved in sinoatrial node cell action potential depolarization
Parent terms: is a voltage-gated potassium channel activity
